Gene set: GOBP_REGULATION_OF_TYPE_II_HYPERSENSITIVITY
Species: Mus musculus
Database: MSigDB 2026.2.Mm, GO biological process
Description: regulation of type II hypersensitivity
Exact source: GO:0002892

Members (8):
- Ighg1 (immunoglobulin heavy constant gamma 1 (G1m marker))
- Ighg3 (Immunoglobulin heavy constant gamma 3)
- Ighg2c (immunoglobulin heavy constant gamma 2C)
- C3 (complement component 3)
- Fcgr1 (Fc receptor, IgG, high affinity I)
- Ighg2b (immunoglobulin heavy constant gamma 2B)
- Fcer1g (Fc receptor, IgE, high affinity I, gamma polypeptide)
- Fcgr3 (Fc receptor, IgG, low affinity III)
